Phenotype: Upper eyelid entropion
Species: Homo sapiens
Database: Human Phenotype Ontology gene annotations
Description: An inward turning (inversion) of the margin of the upper eyelid.
Identifier: HP:0025607
Parent terms: is a Entropion

Genes with this phenotype in their diseases (1):
- PPP2R1A (protein phosphatase 2 scaffold subunit Aalpha): Houge-Janssens syndrome type 2 (ORPHA:457284, occasional)
